Organism: Homo sapiens
Source: DSigDB
Evidence: approved drug, PubChem bioassay activity

Targets (37):
- SLC22A2 (solute carrier family 22 member 2): IC50 2.2 uM
- ADORA2A (adenosine A2a receptor): IC50 20.931 uM
- KCNQ1 (potassium voltage-gated channel subfamily Q member 1)
- NLRP3 (NLR family pyrin domain containing 3)
- NR1I3 (nuclear receptor subfamily 1 group I member 3)
- CYP1A2 (cytochrome P450 family 1 subfamily A member 2)
- CYP2D6 (cytochrome P450 family 2 subfamily D member 6 (gene/pseudogene))
- NR1I2 (nuclear receptor subfamily 1 group I member 2): Potency 12.5893 uM; Potency 39.8107 uM
- CASP1 (caspase 1)
- UGT1A1 (UDP glucuronosyltransferase family 1 member A1): Km 9.0 uM
- CYP2C9 (cytochrome P450 family 2 subfamily C member 9)
- SHBG (sex hormone binding globulin): Kd 0.15488 uM
- SLC6A2 (solute carrier family 6 member 2): IC50 0.959 uM
- ADORA3 (adenosine A3 receptor): IC50 32.925 uM
- NR1H4 (nuclear receptor subfamily 1 group H member 4): Potency 11.8823 uM
- NR3C1 (nuclear receptor subfamily 3 group C member 1): Potency 1.5377 uM; IC50 1.71 uM; Potency 10.0 uM; Potency 12.5893 uM
- ESR2 (estrogen receptor 2): IC50 0.0081 uM
- CYP2C19 (cytochrome P450 family 2 subfamily C member 19)
- IDH1 (isocitrate dehydrogenase (NADP(+)) 1): Potency 9.2 uM
- AOX1 (aldehyde oxidase 1): IC50 0.57 uM
- OPRM1 (opioid receptor mu 1): IC50 26.769 uM
- GMNN (geminin DNA replication inhibitor): Potency 18.3564 uM; Potency 23.715 uM
- OPRK1 (opioid receptor kappa 1): IC50 25.894 uM
- TP53 (tumor protein p53): Potency 6.1131 uM; Potency 7.6411 uM; Potency 8.4127 uM; Ratio Potency (uM) 8.57349 uM
- CYP3A4 (cytochrome P450 family 3 subfamily A member 4): Potency 15.8489 uM
- TDP1 (tyrosyl-DNA phosphodiesterase 1): Potency 14.9631 uM
- CXCL8 (C-X-C motif chemokine ligand 8): Potency 74.978 uM
- AR (androgen receptor): Ratio Potency (uM) 0.746844 uM; Ratio Potency (uM) 2.39145 uM; Ratio Potency (uM) 2.43702 uM; Potency 3.0107 uM
- PPARD (peroxisome proliferator activated receptor delta)
- NLRP1 (NLR family pyrin domain containing 1)
- ESR1 (estrogen receptor 1): IC50 0.000448 uM; Ratio Potency (uM) 0.000756751 uM; Ratio Potency (uM) 0.001 uM; Potency 0.0012 uM
- SLC47A1 (solute carrier family 47 member 1): IC50 21.1 uM
- SLC6A4 (solute carrier family 6 member 4): IC50 0.054 uM
- RORC (RAR related orphan receptor C): Potency 33.4915 uM
- SLC47A2 (solute carrier family 47 member 2): IC50 20.2 uM
- SLC6A3 (solute carrier family 6 member 3): IC50 0.559 uM
- HSPB1 (heat shock protein family B (small) member 1): Ratio Potency (uM) 45.0325 uM

Compound: ethinyl estradiol
